Organism: Homo sapiens
Source: ChEA3 tissue library, brain
Content: genes co-expressed with the factor in samples of this tissue

Co-expressed genes (300):
CDC42BPG, EPS8L2, ST14, KDF1, ANO9, KRT19, CLDN7, EPCAM, SPINT1, RBBP8NL, PRSS22, VTCN1, GRB7, DSP, OVOL1, LAD1, ESRP1, PKP3, CLDN9, MFSD6L, CDH1, VGLL1, GABRA6, VIT, NBEAL2,
GABRP, CBLN3, NLRP7, KRT23, CLDN6, WNT6, PRR15L, PVALB, RAB25, ATP2A3, AVPR2, PRR35, GRM4, NXPH3, JUP, PPL, MYH14, DAO, PRSS8, CALML5, CHN2, PERP, ABLIM1, GNG13, BCAM,
TINAGL1, COL11A2, KRT18, PCP2, AC072052.7, CRTAM, TACSTD2, KRT14, KRT8, MYO1D, ITGB6, TLE2, TSPAN9, GRHL2, FAT2, LCN8, S100A14, AP1M2, GRID2IP, DAB2IP, CTB-60B18.23, CDH3, TJP2, IL16, TIAM1,
F11R, CHGB, RHOXF1P3, KRT16, KANK4, MUC16, GRIN2C, AFAP1L2, SLC22A31, LAMA5, SP6, ZBTB7B, SPTB, CTAGE8, DUX4L9, C1orf116, SLC2A3, PKP1, PRAG1, MTCL2, TNXB, GABRD, EHF, ADAMTSL4, TRIM29,
SKI, CAMKK2, KCNC3, SPOCK2, SEMA3G, CAPN1, ARHGEF33, ARHGEF5, MUC5B, NPTX1, ALDOC, SHISA8, KCNC1, KCTD2, KB-1269D1.8, CDC50B, SSH3, KCNK9, SLC1A6, ATP1A1, HORMAD1, SPTBN5, RHOXF1P1, AC093162.5, LYPD6B,
SYT2, SPINT2, ZP2, MYZAP, FURIN, BARHL2, OBSCN, EPAS1, CALML3, COL17A1, LMAN1L, CA8, WSCD2, BCL6, CASP12, KCNK1, ISY1-RAB43, TBX3, PPFIA4, PLK5, CLDN3, ADAM15, HID1, HAND1, KCND2,
AZGP1, NRIP2, MYL7, KRT31, MAL2, RPS6KA4, NFIX, GDF6, MTSS2, MINK1, PPM1H, CGN, MDGA1, AC000078.5, LSR, TM4SF1, MTCL1, ADAMTS18, SPINK6, DOC2B, CARD11, CLDN4, FOXO4, NDRG2, ELF5,
PLCXD3, IQSEC3, SLC7A5, SACK1H, HSPG2, SPOCK1, TPCN1, CBX7, NYNRIN, INPP5A, ABTB1, TJP3, ITM2B, ANXA3, TMEM151B, CCDC85C, RAB37, S100A11, CGB7, GATA3, ATN1, BNC1, ILRUN, LY6E, GRAMD1B,
KLC2, AMOT, OPLAH, CACNA1G, TUBB4A, TEF, DSC2, BSPRY, AP002530.2, TLE5, HR, TMEM54, CSDC2, GALNT3, NISCH, CADM3, CALN1, ZBTB18, TMEM63C, CDH22, HSD11B1, NIPAL3, ARHGEF34P, SH3GL2, KLF9,
LCP1, GRID2, RP11-761N21.2, FSTL5, ATP6V1G2, INPP5J, MCF2L, CLSTN3, GRM1, SHISA6, PATJ, PERM1, PPP2R5B, PRR15, SLC8A2, HAPLN1, DSG2, SH3BP5, STXBP2, CA4, CKMT1B, PKD1, SACK1B, HTR5A, SLC27A6,
SLC12A5, PTPRF, GAGE13, IGF2, CRTC1, MEF2D, FBXO31, FLNB, MFGE8, GPRC5C, GREP1, PAGE2, CST6, MT-ND2, ITGA9, ENPEP, SPTBN2, SPPL2C, FREM2, SLC26A9, S100A1, MICAL2, CAMTA2, ZIC4, FAM131C,
MAPK8IP3, CTAGE4, ANK1, BARHL1, CEP170B, SLCO2A1, DHFRP2, CIC, RELN, HPCAL1, TMCC2, GAS7, RP11-216L13.21, PHYHIP, COL27A1, RAP1GAP2, UPF1, SEPTIN8, CPLX2, SCN1B, TLR9, SYNGR1, NR1D1, NRXN2, ADAM11

Transcription factor: IRF6 (interferon regulatory factor 6)
